# medial preoptic nucleus

Organism: Mus musculus (genes given as human orthologs)
Source: Harmonizome dataset Allen Brain Atlas Adult Mouse Brain Tissue Gene Expression Profiles
Set type: tissue
Association: gene-tissue associations by differential expression of gene across tissues
Measurement: gene expression by in situ hybridization

The medial preoptic nucleus is bounded laterally by the lateral preoptic nucleus, and medially by the preoptic periventricular nucleus. It releases gonadotropin-releasing hormone, controls copulation in males, and is larger in males than in females.[WP,unvetted]. (Uber Anatomy Ontology, UBERON_0002035)

High expression (537):
PCDH17 HESX1 OR9A2 SCML4 PBX1 SGCG GPR87 CTNNA3 HEATR1 METTL1 ESR1 PGR P2RX1 NTS ARHGAP4 ATXN7L3B CCNJ TTLL4 DDX19B NDFIP1 ENO4 CALCR CHD1L ANKRD65 NR2F2
ING5 BLCAP ACTRT2 TEX22 FXYD4 COMMD8 GDPD2 TMEM190 KLHL36 RNF186 NFKBID CCT6B ACVRL1 PRMT1 ULK3 GRIK1 CAV3 EFNA5 C14orf180 COQ8B FRMPD2 GLG1 GAL OXT TBCK
STARD3NL RBM14 GPR101 RBBP6 PIERCE2 TRH CRIM1 RPN2 ARHGAP27 P3H3 MEST TCEA2 PCDH8 ZFP57 FSTL5 MARCHF7 MESD IFI44L CADM1 GPC3 SIGIRR PDZRN4 RPL3L AVP RXFP3
TCF3 CASD1 GREB1 DICER1 FNDC9 AMY2B RFTN1 VAX1 BRWD1 DERL2 CIRBP ARVCF SHISA2 CDK5RAP1 USP11 ACY1 SFXN1 C19orf44 TMEM215 UBA1 CYB561A3 NUDT16 P2RY6 REV3L NYNRIN
ARL5B PARP8 ITGB3 RPL35 FGF23 SPEF2 POLA1 SENP7 ZNF383 TFDP1 DNAH1 RHBG ASB7 KPRP ERP29 CDK2 KCNK16 AHCY FAM20B CRELD2 TFAP2E SDK1 TLX2 PACC1 BUB3
TAAR5 SYT10 GEMIN5 CYB561D1 NIPAL4 ADAM30 CNN2 GNL3L MAP6D1 NPB HSD3B1 TXNDC2 NGB HDAC6 KDM5A GPR50 ABCB7 PPP1R14C GEM PPM1M NT5C1B BORCS5 BSDC1 SLC67A1 GABRQ
RAB27B NXF1 PNOC INHBE KRT8 TP53BP1 RWDD2A CD99L2 ESR2 XRRA1 SLC13A1 ZMYM6 SSBP4 PCDH18 RSPO1 MAGED1 HOXA10 LECT2 PEG10 ABCD1 FBXO10 SPINT2 TUBG2 RSBN1L POLQ
N4BP1 KTI12 VCPKMT EEF1B2 GPR22 CPB2 DCP1B ABCB10 SSH1 OIT3 FCRLA FSCN2 RPN1 RALB ADAMTS18 MAP3K11 RPS3 PLA2G4F C16orf54 MIS12 GC COL4A3 RPS19 FGD6 ZNF518A
ASIC3 MTNAP1 MAGOHB PEX7 FAM13C ARL4A CNPY3 TRPC5 GCLC ANKRD1 TMEM161B CMTR1 GALR1 RPS21 BAG2 NCR1 B3GNT1 DYNC2H1 RNPC3 ZMYM3 S100PBP RABIF RCN1 OR51A7 RPS26
CCDC39 TBC1D10C AR IQCB1 TAC3 CREB1 SPCS2 RNASE13 ACO1 APOA1 N4BP2L1 PRPSAP2 JMJD8 DNTT FXYD6 CDK5RAP3 ZDBF2 TCTN2 ABCD3 NIPAL3 NUP88 CPLANE1 PRPF3 KLHL21 TMEM179
POU2F2 RP1L1 USP27X DNAJC11 RPL5 OTP PHF13 SPINK5 SLC25A34 DNAJA4 ARHGAP36 RAB4B SPINK1 SNTB2 RPL23 RTL3 GALNS DOCK6 MEMO1 CDC7 GALNT16 DONSON GRTP1 HPGDS CD38
PPWD1 MC4R GABRG1 ZNF483 PRG3 OR4K5 SARAF CIB2 AP4M1 ITGB6 LRRC10 PODXL2 ZFR CASTOR1 GAD2 NNAT TMEM183A MKNK1 FGF14 MTTP MBD3L1 AGPAT1 TOM1 PPP1R3A ICA1L
UNC5D COL4A4 RNF183 RPS15 SLC37A1 CEMIP2 MYG1 DLK1 ARMC10 STOX1 COLEC11 ITGA2B ANAPC4 LRRC36 C17orf58 TXNDC5 GPLD1 PCDHGC4 ECEL1 FTSJ3 LTF ZCCHC12 PRPSAP1 RHBDD2 CYBB
RRM1 PCSK1N HSD11B1 XPC TRIM55 YME1L1 SRSF2 SCG2 CATSPERB GNPDA2 EPM2AIP1 LMOD3 REG4 N4BP2L2 HPS1 MYO15A QPCTL C4orf33 ANKRD2 OPRK1 FOXD4 RAB9B CBX7 MTMR6 TRA2B
IFIT1B GET1 LZTFL1 FRAT1 ZNF593 TDRD1 GALR2 CTSK ANKRD39 SYTL4 HOXA3 CHORDC1 LGALS12 SYNJ2BP ASB15 RPS12 EPYC DERL3 NOP56 SRSF1 TSR2 EPX FAM120C ZBTB5 UBE3A
PCDH11X SLC5A8 CNTNAP4 GPR62 MAMSTR NKAPD1 YIPF7 ADAM28 CYB561D2 AWAT1 PRSS57 PKD2L2 QNG1 BAIAP3 PHC3 NAA30 VCL CORO1C BPIFA1 SAMD14 RESP18 PFDN4 KLHDC8B RFXANK VAV1
CPSF4L RABL2A PTBP1 CPSF7 BMP10 KIAA1328 ITIH3 TARBP2 GART PLIN5 TMEM209 ALPK3 SNAPC2 TRO PAK3 IFT74 THAP4 REG1B CDKN2C ZNF846 CD247 CYP1A1 DYNLRB1 GPX3 PIK3C2G
MUC15 RAD1 RPL19 ZFP30 LAMA4 NTAQ1 ATOH1 ASB4 PGRMC1 PDIK1L HAL TXNDC11 PRMT2 CTH EFCAB9 RPS7 ORMDL1 MINAR2 PTPRG CYP21A2 ANGPT1 PRPF6 TENT5A SETD5 GTF2H2
SURF4 CCDC15 UTP15 SWI5 MAGEL2 CRB1 MZF1 TTC24 NLGN2 MYCBP2 SMARCA1 GNB2 HOXA7 WT1 ST7 RPA3 BEX1 CCDC18 HERC1 MS4A5 PLA2G6 LOC728392 TLR8 GSX1 ISL2
ARL10 ATP13A4 CFAP410 CTXN2 EXOSC7 AWAT2 RER1 ECE2 MBL2 MORN1 ANKRD9 RRP7A ISYNA1 ANAPC5 C1QTNF6 USP24 LCN2 PAFAH1B2 CD200 BLOC1S2 FHAD1 CRTC3 HYPK SGSM1 CUTC
TMEM164 SSR1 OR51I2 DDX39B SMARCA4 FHL1 CENPM RGS16 GALNTL6 IFT81 SZRD1 PUS7 PCYOX1 NT5E LIMS2 WDPCP WSB1 IDH2 CATSPERG OR4C45 HS6ST2 PTPRO PSMB8 XPO1 TRAT1
ATG16L2 TOPORS MYD88 SLC5A11 ALOX15 NENF DHFR BCL3 HNRNPD HNF4A HK3 TNPO1

Low expression (628):
KAZALD1, MCTS1, ACTL6A, MAN2A1, TDRD9, RAB3IP, ZNF180, SCNN1B, CPS1, PACRG, MBD1, ZC3H4, PRCP, ARHGEF28, NAALADL2, KCNJ11, MYBPHL, SLC34A3, P3H2, DCLK1, ELP4, TSNAXIP1, SMC2, TMEM267, NMRK2,
BZW2, OR7A17, HPGD, PFAS, CEP43, TRIM33, MCM2, ENO1, SHMT2, CYP2R1, KANSL1L, GNB5, CAPN1, DCAF5, CYP3A7, DNAH14, ADCY1, RWDD1, STAG1, PGBDF, SAMM50, TOMM22, KIAA0825, MLXIP, MTHFD2L,
GTF2E1, ZBTB10, CDC37, DNA2, SHISA4, UBE2G1, TFDP2, PDE7A, CFAP221, DDX51, WFDC8, RHOU, WWP1, STK39, GPR151, CD164L2, SYDE1, DTD2, RHOH, BTBD1, PATJ, TSTD1, CDK5RAP2, FAF1, GK5,
MYLK3, FXYD3, HAUS3, PRKAA2, CHCT1, LMOD2, IRAG2, ARHGEF37, TMC2, NOTCH1, ERF, HKDC1, ARHGAP10, EPN3, ZFP62, PBK, KRT73, SOAT1, LATS2, TEX26, PPP2R1B, QTMAN, FBXL15, TMEM107, ASAP1,
CD2, AMZ1, KIF20A, ZMAT3, AGTPBP1, RBM44, MTPAP, SPATC1, RPS6KA3, BARX1, VPS13A, TSEN54, CD177, DGLUCY, POLR3A, NYAP2, UBXN2B, ZDHHC24, UEVLD, BAP1, CEP72, INTS6L, NTNG2, KDM7A, SNF8,
NOX1, KMT5A, CCT8L2, ACP3, SORT1, PAN2, SLC29A2, DMGDH, SLC37A4, KLHDC7A, TOB2, CELSR2, PPP1R3D, LYSET, KCNJ3, PTCD3, HDAC1, LIG4, COLGALT2, ADGRE1, PDGFA, CCDC154, GPR12, HCFC1R1, SERPINA9,
FOXI1, SCRN3, CISD3, DEXI, FUT2, CCNI, TAF2, DDX49, RP1, NCAPD3, CRIPT, CFAP57, TFEC, UBE2D1, GZMK, LRIG2, ARL8B, TAF7L, TMEM69, C2orf69, SCUBE3, MRO, METTL24, ARHGEF2, TBP,
SERF2, KRT76, JAK2, INSR, ZNF559-ZNF177, SV2B, DPH1, NCAPD2, PLGRKT, ZCCHC4, EHMT2, KCNMA1, STRIP2, ZBTB26, SGMS2, PYGO2, TTBK1, MREG, FAM131B, NUDT12, OR51T1, RNF182, ATXN3, PPP1R14B, RAD52,
WASF3, PODN, SIAH2, GTPBP1, CCDC43, ST3GAL6, JAG1, HERPUD2, TRAK1, PAX5, ZP3, MORN5, TIGAR, BTBD8, ITSN2, IPO11, JMJD4, ZNF382, GRAMD1B, CDS1, KYAT3, DDX4, SHPK, LAMTOR3, KIF1C,
ME3, C11orf87, AKR1C3, TSPAN5, MCC, NDUFA3, NQO2, MKKS, PHF24, TCF19, HOXD1, TRIML1, OR51I1, TP63, BAG5, ARL14EPL, PRKAG1, BTBD10, NFIC, DUSP13B, EIF1AY, LARP6, CHRNA5, TNMD, DUSP5,
ARL6IP6, CLGN, CCDC93, IKZF5, EIF3J, TREML2, ODAD1, DESI2, TMEM243, TIGD5, NUAK2, UGT1A6, POLG, KRT77, PPP2R2A, PLPP6, HARBI1, RASL12, PGBD5, ACVR1, PCDHA13, SLC4A7, TMEM87A, BRSK2, MTHFD1,
CCNG2, SAE1, INSYN1, CPD, RNF181, GLT8D2, ATG9A, ZFP2, OTOP2, BRAF, SKP2, UBAC1, LSMEM1, CRY1, SPA17, ITIH4, NLRP4, PRRG1, CORO1B, PRRT3, CD40LG, DNAI1, MED23, PKLR, TLR7,
NPNT, CYP27B1, ZNF174, PPP3CC, SLC25A37, COQ8A, KRT35, CCBE1, GDPD5, CCDC68, INPP4A, TSPAN12, DUOX1, NADK2, TTC39B, OR3A3, ADAMTS17, MAP1LC3A, RTF2, GPR152, ASAH2, CKM, UPP1, ZKSCAN3, ACY3,
PPM1H, MTCH2, TFIP11, PTAR1, FGFBP3, GDF7, GNAL, ATP8B1, TXLNA, AVPR2, TMEM232, PPIL4, RMND5A, MFAP3L, KDM4C, LMNB1, SYNRG, NBEAL2, RAB34, TBL1XR1, PLS1, IFT88, NOTUM, PCCB, ANKLE2,
OXGR1, SMG8, SEC14L4, RXFP4, OR2V2, NKIRAS1, MARK1, RAB23, TEN1, CDK14, KLHL12, SCRT2, CCDC174, SLC5A6, TCEAL5, MTUS1, AGPS, VWA5B1, EXOC6B, WRAP53, ZSWIM4, POLR1B, EFCAB14, MRRF, CENPP,
CLTRN, PFKFB2, FYCO1, GNA12, TRIM65, RHOBTB1, ZNF212, TNKS2, RAPGEF5, SUDS3, ICA1, GPR155, MED24, SUN2, ACBD5, CD22, ENY2, PEBP1, RPP14, YPEL4, ILRUN, FES, SMAD1, DHX16, TBC1D9,
KLF8, GOLIM4, CACNG7, TBC1D12, SIRPB1, H3C8, KIF2B, MANBA, FSTL4, TRADD, CBLB, SLC24A2, CENATAC, MAP7D3, FOXO4, BRI3, NDUFB3, C8A, PHF21A, GOPC, ACTG2, MIX23, ZBTB17, EHD1, BRCC3,
NUDT17, PEDS1, HSD17B1, GPCPD1, TTC23, ZBTB35, F5, SIAH1, AMPH, NCKAP1, CPM, CDCA5, C1QTNF5, TTC9, NDUFB6, TOGARAM1, RPGRIP1, LRRC61, GPRC6A, SERTAD3, ACOX2, ABHD6, ATP5MG, LOC101928761, EID2,
REPS2, NRN1L, CSGALNACT2, LRP4, SYTL2, IQCK, CYTL1, MZB1, MRPL3, MLLT6, MAP1A, EPHA8, SERTAD1, SWSAP1, COG6, GLT1D1, LDHC, ANKRD12, CDV3, PRR29, SLC3A2, FBXO48, CBX8, IGF1R, GSPT1,
TMEM184C, NPHP4, SKIC8, NDUFAF4, TTC28, CHCHD7, CEP76, SPATA4, CERK, LTB, SNAP23, FCER1A, KLHL38, GLRX2, RBFA, FTH1, ZNF235, ADCK2, MKNK2, GPR174, ZNF326, ALOX12B, ERCC6L2, IMPA1, COL5A1,
MRPL52, CACNB4, OTUD4, XPO4, OR1M1, CLTC, BICD2, HS1BP3, KCND1, SSNA1, NRCAM, PABPC1, APOBEC2, DHX29, HEPHL1, MRPS25, PKD2, SIAE, PAQR9, RIMS1, GBGT1, FBXW5, GTF2A1, CDC42BPB, SPRED2,
MYOG, KLHL40, FBXW8, NCAPG, GHITM, KIF13B, SLC2A3, BHLHE23, R3HCC1L, SCN8A, THEM6, EXOC2, NEK1, C6orf47, ZNF800, LRCH1, WARS1, HEXA, PARG, SPAG9, PC, POLE4, EGLN3, EML4, MRPL54,
GUCY1A2, C2CD3, SLC24A4, FBXO43, LYSMD2, UNC50, TRNP1, PGAP6, DDHD2, HDAC9, FOXK2, ROBO2, EHBP1, SOCS4, NR6A1, IFFO1, HS6ST1, PRADC1, GPR158, RCOR1, ADRA1D, ACER2, STRA6, LMX1A, TTLL7,
CRISP1, PMM1, PHLDA2, CNPY1, SUN1, RDM1, SLC37A2, ABCA5, PTPN3, FGFR1OP2, MRPL57, CKMT2, TRIM37, RASSF6, WDR75, FOXO1, CCDC87, ABCB8, NUDT7, WTAP, PCDHGB1, DNAI2, PRDM15, PSMC3, SECISBP2L,
TMEM81, PDHX, SSTR3, LUZP2, MRPL49, HMGCL, PDCD10, NSMCE2, YIF1B, RGS7BP, CCSER2, FBXW7, ARL4D, HHATL, PCDHB11, C4orf50, RIGI, PINX1, WDR76, USF3, CDK6, TMEM45A, CPEB3, COMMD9, WLS,
CLEC4F, DKC1, WNT11
